microRNA set: regulation of action potential firing threshold (GO:0099611)
Species: Rattus norvegicus
Database: miEAA, GO Annotations indirect mature

microRNAs (1):
rno-miR-132-3p
